Disease: myeloid sarcoma
Species: Xenopus laevis
Database: Alliance of Genome Resources disease annotations
Description: An extramedullary tumor of immature MYELOID CELLS or MYELOBLASTS. Granulocytic sarcoma usually occurs with or follows the onset of ACUTE MYELOID LEUKEMIA.
Identifier: DOID:8683
Synonyms: Chloroma; chloromas; Extramedullary Myeloid Cell Tumor; extramedullary myeloid tumor; Granulocytic Sarcoma; Granulocytic Sarcomas
Parent terms: is a sarcoma; is a hematologic cancer; is a myeloid leukemia
Evidence codes: IEA electronic annotation

Associated genes (6):
- ccr2.S (chemokine (C-C motif) receptor 2 S homeolog): marker via orthology, IEA based on CCR2 (Hsa)
- pdgfra.L (platelet derived growth factor receptor alpha L homeolog): implicated via orthology, IEA based on PDGFRA (Hsa)
- krasl.L (KRAS proto-oncogene, GTPase like L homeolog): implicated via orthology, IEA based on KRAS (Hsa)
- ccr2.L (chemokine (C-C motif) receptor 2 L homeolog): marker via orthology, IEA based on CCR2 (Hsa)
- krasl.S (KRAS proto-oncogene, GTPase like S homeolog): implicated via orthology, IEA based on KRAS (Hsa)
- pdgfra.S (platelet derived growth factor receptor alpha S homeolog): implicated via orthology, IEA based on PDGFRA (Hsa)
